Organism: Mus musculus
Source: Alliance of Genome Resources disease annotations
Evidence codes: IEA electronic annotation

Associated genes (1):
- Rab39b (RAB39B, member RAS oncogene family): implicated via orthology, IEA based on RAB39B (Hsa)

Disease: Waisman syndrome
A syndrome characterized by delayed psychomotor development, impaired intellectual development, and early-onset Parkinson disease that has material basis in hemizygous or homozygous mutation in the RAB39B gene on chromosome Xq28.
Identifier: DOID:0111781
Synonyms: basal ganglia disorder with mental retardation; Basal Ganglion Disorder With Mental Retardation; BGMR; early-onset parkinsonism-intellectual disability syndrome; early onset parkinsonism with mental retardation; Laxova Brown Hogan syndrome
Parent terms: is a early-onset Parkinson's disease; is a X-linked recessive disease; is a intellectual disability; is a syndrome; is a basal ganglia disease
